Organism: Xenopus tropicalis
Source: Gene Ontology annotations
Aspect: biological process
Evidence codes: IBA biological aspect of ancestor; IEA electronic annotation; ISS sequence or structural similarity

Genes annotated directly (2):
- ticrr: acts upstream of or within, IEA
- donson (downstream neighbor of SON): acts upstream of or within, ISS

Genes annotated directly: involved in, IBA (7):
- orc1 (origin recognition complex subunit 1)
- znf830 (zinc finger protein 830)
- topbp1 (DNA topoisomerase II binding protein 1)
- clspn (claspin)
- hus1 (HUS1 checkpoint clamp component)
- rad17 (RAD17 checkpoint clamp loader component)
- cdc6 (cell division cycle 6)

GO term: mitotic DNA replication checkpoint signaling
A signal transduction process that contributes to a mitotic DNA replication checkpoint.
Identifier: GO:0033314
Synonyms: mitotic cell cycle DNA replication checkpoint; mitotic DNA replication checkpoint; S-M checkpoint; S-M DNA replication checkpoint; signal transduction involved in S-M checkpoint
Parent terms: is a DNA replication checkpoint signaling; is a mitotic DNA integrity checkpoint signaling; is a mitotic G2/M transition checkpoint
